ALG2
Homo sapiens, Harmonizome dataset Pathway Commons Protein-Protein Interactions

ALG2, alpha-1,3/1,6-mannosyltransferase. This gene encodes a member of the glycosyltransferase 1 family. The encoded protein acts as an alpha 1,3 mannosyltransferase, mannosylating Man(2)GlcNAc(2)-dolichol diphosphate and Man(1)GlcNAc(2)-dolichol diphosphate to form Man(3)GlcNAc(2)-dolichol diphosphate. Defects in this gene have been associated with congenital disorder of glycosylation type Ih (CDG-Ii). Alternative splicing results in multiple transcript variants. [provided by RefSeq, Nov 2008] (NCBI Entrez Gene Database, 85365)

Link: http://www.ncbi.nlm.nih.gov/gene/85365
Set type: interacting protein
Association: protein-protein associations from low-throughput or high-throughput protein-protein interaction data
Measurement: association by data aggregation

Genes (17):
PTK2B, PLSCR3, PEF1, HSP90AA1, ANXA11, SRI, ANXA7, PTPN23, VPS28, SEC31A, LAMP1, SHISA5, PDCD6IP, UBC, VPS37A, HNF4A, TSG101
